Disease: hereditary hemorrhagic telangiectasia
Species: Xenopus tropicalis
Database: Alliance of Genome Resources disease annotations
Description: A vascular disease characterized by the presence of multiple arteriovenous malformations that lack intervening capillaries and result in direct connections between arteries and veins.
Identifier: DOID:1270
Synonyms: hereditary hemorrhagic telangiectasia of Rendu, Osler, and Weber; HHT; ORW Disease; Osler's disease; Osler disease; Osler-Rendu disease
Parent terms: is a autosomal dominant disease; is a telangiectasis; is a vascular hemostatic disease; is a Vascular Malformations
Child terms with annotated genes: juvenile polyposis-hereditary hemorrhagic telangiectasia syndrome (1)
Evidence codes: IEA electronic annotation

Associated genes (7):
- smad4 (SMAD family member 4): implicated via orthology, IEA based on SMAD4 (Hsa)
- tgfb1 (transforming growth factor beta 1): marker via orthology, IEA based on TGFB1 (Hsa)
- bmp10 (bone morphogenetic protein 10): implicated via orthology, IEA based on bmp10 (Dre)
- acvrl1 (activin A receptor like type 1): implicated via orthology, IEA based on ACVRL1 (Hsa), Acvrl1 (Mmu)
- eng (endoglin): implicated via orthology, IEA based on ENG (Hsa), Eng (Mmu), eng (Dre)
- tnf (tumor necrosis factor): marker via orthology, IEA based on TNF (Hsa)
- gdf2 (growth differentiation factor 2): implicated via orthology, IEA based on GDF2 (Hsa)
